Organism: Mus musculus
Source: MSigDB 2026.2.Mm, Mammalian Phenotype Ontology

Members (146):
Fbxo11, Baz1b, Sfn, Satb2, Inppl1, Lrig3, Fgf6, Pth1r, Fgfr3, Wiz, Kdf1, Xylt1, Cdk2ap1, Ror2, Fos, Pbx1, Nek1, Msx1, Wnt5a, Apaf1, Rpl38, Alx1, Prkar1a, Cilk1, Megf8,
Col11a2, Zfp366, Frem2, Wwp2, Ltbp3, Plxnd1, Asph, Frem1, Hyal2, Ryk, Vps25, Slc35d1, Gt(ROSA)26Sor, Schip1, Trpm6, Slc7a7, Adamts2, Lmna, Prickle1, Dlx5, Opa3, Pthlh, Jag1, Lpar1, Hapln1,
Col11a1, Ddx10, Fgfr1, Hspg2, Mir140, Gja1, Dnah5, Igf2bp1, Actn4, Sh3pxd2a, Lrp2, E2f4, Sirt1, Twist2, Chuk, Vangl2, Hesx1, Pdgfrb, Mia3, Nisch, Pds5b, Ihh, Six2, Dnai1, Dock1,
Tnfrsf11a, Thoc2, Dvl3, Tmco1, Col2a1, Tmem107, Nosip, Prdm16, Ahdc1, Dyrk2, Acan, Qsox1, Dlg1, Crebbp, Dhx35, Ptk7, Vdr, Irf6, Egfr, Sox9, Robo1, Rit1, Idua, Tbc1d32, Fgfr2,
Alx4, Tfap2a, Ltbp1, Bmp5, Rreb1, Arid5b, Hbs1l, Rere, Kmt2a, Rai1, Gldc, Trps1, Ift172, Mmp2, Otx2, Gusb, Npr2, Fbln5, Mdga2, Hic1, Dnmt3b, Gtf2ird1, Adamtsl2, Trip11, Sh3pxd2b,
Hnrnph2, Mmp14, Spry2, Foxc1, Ostm1, Prkra, Pax6, Adamts6, Pfas, Arsb, Gpc6, Gtf2i, Tubb2b, Ddr2, Ednra, Bcl2, Trpv4, Tiparp, Bpnt2, Itgb1bp1, Alkbh1

Set: MP_SMALL_SNOUT
decreased size of the anterior facial part of the face or muzzle containing the oral and nasal regions
Exact source: MP:0030190
